Organism: Schizosaccharomyces pombe
Source: PomBase single-locus phenotype annotations

Genes whose perturbation gives this phenotype (1):
- skb15 (p21-activated protein kinase inhibitor Skb15): skb15+ (wild_type, Knockdown, microscopy) PMID:12764130

Further genes annotated to more specific terms (5):
- rho1 (Rho family GTPase Rho1)
- kin1 (MARK/PAR-1 kinase Kin1)
- cwh43 (glycosylceramide biosynthesis protein)
- exg2 (glucan glucosidase exg2)
- css1 (inositol phosphosphingolipid phospholipase C Css1)

Phenotype: increased cell wall polysaccharide level
A cell phenotype observed in the vegetative growth phase of the life cycle in which the amount of one or more polysaccharides measured in the cell wall is greater than normal.
Identifier: FYPO:0004859
Synonyms: increased cell wall polysaccharide level during vegetative growth
Parent terms: is a increased polysaccharide level during vegetative growth; is a altered level of substance in cell wall during vegetative growth
Child terms with annotated genes: increased cell wall beta-glucan level (5)
